Organism: Homo sapiens
Source: DSigDB
Evidence: PubChem bioassay activity

Targets (4):
- CYP1A2 (cytochrome P450 family 1 subfamily A member 2)
- CYP2D6 (cytochrome P450 family 2 subfamily D member 6 (gene/pseudogene)): Potency 6.3096 uM
- TDP1 (tyrosyl-DNA phosphodiesterase 1): Potency 29.8554 uM
- TSHR (thyroid stimulating hormone receptor): Potency 31.6228 uM

Compound: Atomoxetine
